Compound: PD086142
Species: Homo sapiens
Database: Probes & Drugs

Targets (12):
- MMP13 (matrix metallopeptidase 13): biochemical pActivity 9.0
- ADAM17 (ADAM metallopeptidase domain 17): biochemical pActivity 8.48; cellular pActivity 5.0
- TNF (tumor necrosis factor): biochemical pActivity 7.98
- ADAMTS1 (ADAM metallopeptidase with thrombospondin type 1 motif 1): biochemical pActivity 7.1
- ADAMTS5 (ADAM metallopeptidase with thrombospondin type 1 motif 5): biochemical pActivity 8.38; cellular pActivity 8.2
- MMP2 (matrix metallopeptidase 2): biochemical pActivity 8.3
- MMP8 (matrix metallopeptidase 8): biochemical pActivity 9.0
- MMP9 (matrix metallopeptidase 9): biochemical pActivity 7.96
- MMP14 (matrix metallopeptidase 14): biochemical pActivity 6.82
- MMP3 (matrix metallopeptidase 3): biochemical pActivity 8.52
- ADAMTS4 (ADAM metallopeptidase with thrombospondin type 1 motif 4): biochemical pActivity 9.0
- MMP1 (matrix metallopeptidase 1): biochemical pActivity 6.51
